GO0001882 nucleoside binding
Homo sapiens, miEAA, miRWalk GO mature

microRNAs (30):
hsa-miR-26a-5p hsa-miR-652-3p hsa-miR-320a-3p hsa-miR-615-3p hsa-miR-23a-3p hsa-miR-335-5p hsa-miR-1-3p hsa-miR-185-5p hsa-let-7b-5p hsa-miR-378a-5p hsa-let-7c-5p hsa-miR-196a-5p hsa-miR-1296-5p hsa-miR-769-5p hsa-miR-324-3p hsa-miR-16-5p hsa-miR-339-5p hsa-miR-26b-5p hsa-miR-92b-3p hsa-miR-23b-3p hsa-miR-124-3p hsa-miR-193b-3p hsa-miR-296-3p hsa-miR-96-5p hsa-miR-133a-3p
hsa-miR-935 hsa-miR-324-5p hsa-miR-182-5p hsa-miR-186-5p hsa-miR-744-5p
